GO term: regulation of pyruvate decarboxylation to acetyl-CoA
Species: Drosophila melanogaster
Database: Gene Ontology annotations
Description: Any process that modulates the frequency, rate or extent of the chemical reactions and pathways resulting in the formation of acetyl-CoA from pyruvate. In most organisms, this pathway links glycolysis to the TCA cycle, by a series of three reactions carried out by a multisubunit complex called the 'pyruvate dehydrogenase complex', even though pyruvate dehydrogenase activity describes only one of those reactions.
Identifier: GO:0010510
Synonyms: regulation of acetyl-CoA biosynthetic process from pyruvate
Parent terms: is a regulation of acyl-CoA biosynthetic process
Regulates: regulates pyruvate decarboxylation to acetyl-CoA
Child terms with annotated genes: positive regulation of pyruvate decarboxylation to acetyl-CoA (2); negative regulation of pyruvate decarboxylation to acetyl-CoA (1)
Aspect: biological process
Evidence codes: IBA biological aspect of ancestor; ISS sequence or structural similarity

Genes annotated directly (1):
- Pdk (Pyruvate dehydrogenase kinase): involved in, ISS; IBA

Further genes annotated to more specific terms (3):
- CG3626 (uncharacterized protein)
- Pdp (Pyruvate dehydrogenase phosphatase)
- Sirt4 (Sirtuin 4)
